protein localization to heterochromatin
Bos taurus, Gene Ontology annotations

Any process in which a protein is transported to, or maintained at, a part of a chromosome that is organized into heterochromatin.

Identifier: GO:0097355
Synonyms: protein localisation to heterochromatin
Parent terms: is a protein localization to chromatin
Aspect: biological process
Evidence codes: IBA biological aspect of ancestor; IEA electronic annotation

Genes annotated directly (2):
- PPHLN1 (periphilin 1): involved in, IBA
- TASOR (transcription activation suppressor): involved in, IEA
